microRNA set: WDR38
Species: Homo sapiens
Database: miEAA, NPInter mature

microRNAs (3):
hsa-miR-181a-2-3p, hsa-miR-221-3p, hsa-miR-363-3p
